Phenotype: chemical compound accumulation: increased (chitin)
Species: Saccharomyces cerevisiae S288C
Database: Saccharomyces Genome Database phenotype annotations
Parent terms: is a chemical compound accumulation: increased

Genes whose perturbation gives this phenotype (6):
- BGL2 (glucan 1,3-beta-glucosidase): null, classical genetics PMID:14574112
- BUD27 (prefoldin-like protein): null, classical genetics PMID:35627133
- NGK1 (hexokinase): overexpression, classical genetics, GlcNAc (0.5%), significant increase in chitin production when cells are grown in the presence of GlcNAc, as determi PMID:38622055
- RLM1 (Rlm1p): null, classical genetics, cadmium dichloride (30μM), increased content of chitin relative to wt after engaging cell wall remodeling with cadmium treatmen PMID:32859590; null, classical genetics, disodium hydrogenarsenate (2mM), increased content of chitin relative to wt after engaging cell wall remodeling with arsenate treatme PMID:32859590
- SLT2 (mitogen-activated serine/threonine-protein kinase SLT2): null, classical genetics, cadmium dichloride (30μM), increased content of chitin relative to wt after engaging cell wall remodeling with cadmium treatmen PMID:32859590; null, classical genetics, disodium hydrogenarsenate (2mM), increased content of chitin relative to wt after engaging cell wall remodeling with arsenate treatme PMID:32859590
- SOD1 (superoxide dismutase SOD1): null, classical genetics, chitin content in cell wall of null mutant 25% higher than wild-type PMID:20176017
